Organism: Homo sapiens
Source: ChEA3 tissue library, colon
Content: genes co-expressed with the factor in samples of this tissue

Co-expressed genes (300):
RP11-678L1.1, PRAMEF14, GRM1, CTB-95D12.1, ANKRD7, TNR, OR10T1P, TGM5, AL022344.2, AC027612.3, RP11-483G21.3, GTF3AP1, PSG6, NXNL2, RP11-78E6.1, FAM186A, CFAP69, GBP6, AC004076.7, HSP90AB7P, EFCAB10, TMEM213, RP11-651J20.1, FBXO15, RORB,
ZNF826P, OR4N3P, RP11-358L22.2, TRAPPC3L, CYP46A1, ADAM3B, SPTLC3, SERPINB10, PGBD2, ZC3H11D, AP002962.1, ZPBP2, YTHDF1P1, TP63, POTEH, C1orf87, ZFP42, CCDC38, WHAMMP3, CSMD2, RP11-1E11.1, DEFB108B, TCAF2, CCDC144A, RP11-139G7.1,
RP11-402G3.6, GPR26, AC009091.1, RPSAP67, RP11-169L17.3, CNTNAP3P5, CACNA1A, SNTN, ANKRD20A8P, OR11A1, PRDM14, ERVW-1, CYP4Z1, GLB1L3, ARHGAP28, CFAP206, ORC6, NANOGP1, RP4-728D4.3, RP11-429P3.2, SUCLG2P4, OR1X1P, BMPR1B, C1orf141, ZYG11A,
FBXW12, CEACAMP10, ADAMTS16, TBC1D7, KCNV1, TCTN1, RPS4XP5, SPATA6L, DMC1, GPR137C, HYDIN, RP3-399J4.4, FAM227A, SCRG1, CACNG8, WHAMMP2, ADAM32, IQCF3, IFNW1, TMPRSS11B, SDAD1P3, TPH2, RAX2, LRTM3, RP11-266L9.1,
APELA, CFL1P1, RPL21P71, CFAP107, CFAP251, TMEM78, DYNAP, GTF2IP7, CCDC169, XKR5, SLC1A6, NPAP1, SRD5A1, FAM47E, CSMD3, L2HGDH, CYB5R5, SLC7A14, SLC19A4P, FGF13, AC073387.2, CCDC30, MAGI2, RP5-1000K24.2, TRPM3,
C10orf67, ASPA, TOGARAM2, CCL16, EIF3EP2, SLC24A2, SEC14L6, EML6, RP11-484L7.1, AC073333.1, STK31, RHD, ZNF780A, VRTN, C12orf42, ZNF471, ZNF333, TPRXL, ZNF530, RP11-606M12.1, CLCN3P1, SLFN12L, ZKSCAN3, ACCSL, PPP5D1P,
RP5-859M6.1, DCAF4L2, MYO15A, RP11-749H20.3, DNAJB7, POTEC, TRIM51FP, RP11-574M7.1, RGSL1, OR4A12P, RGS22, PCDHA4, HTN1, CGA, OR8B5P, GSTT4, BPIFA3, SAMD7, TEX35, ZNHIT3, BTBD7P1, ZNF774, MCF2L2, RP11-22C8.1, PINLYP,
CASP14, AP006285.1, AP006285.2, NFX1, PLEKHD1, SSTR2, KLRD1, EFCAB6, AC026248.1, ZNF829, RP11-35D5.4, SFT2D3, C2CD3, CFAP92, TECRL, CNR2, ATP5F1AP10, RP11-526D8.7, EDDM3A, ZSCAN30, PLEKHA5, NWD1, RIPPLY3, MTCO3P20, SLITRK5,
CACNB4, CTB-167G5.6, RP11-484L7.2, SULT1C5P, BEND6, RP11-179G8.1, RP11-386B13.1, PABPC1P2, ZNF493, PLEKHA1, KLF8, RP11-58E21.1, OPRM1, TRIM64B, HTRA4, CTD-2568A17.1, AP003068.18, RP11-402K9.1, OR5F1, SPATA17, CALN1, BSND, ZNF667, GBP1P1, TTC7B,
CYP4F8, LCMT2, PMCHL2, MGAT4C, A2ML1, KRTAP5-7, AC063976.7, CRPPA, GOLGA8IP, RP11-132J14.3, RP11-762H8.2, ARMC10, OR10K2, RGR, AVL9, RP11-44F14.1, ANKRD18B, ZNF480, PLA2G4D, ZNF37BP, PLSCR5, SCD5, NANOGP8, HYAL4, TMC2,
ACOXL, INTU, AC008132.13, CYP2G2P, NANOG, ABCC9, GAPDHP57, RP11-481N16.1, NTRK3, CLNS1AP1, FAM217A, DRC8, ATAD3C, CCDC144BP, BNIP3P23, TAAR5, OR7D2, WDR95P, CCDC81, TIGD1, HYAL6P, CCDC122, CD300LD, RP11-546M4.1, CTD-2554C21.2,
OR7E18P, ACSM2A, CCNHP1, RP11-597D13.7, RP11-451G4.2, FAUP2, ANKRD20A19P, RP11-308N19.5, ACADL, FGF12, RP11-111F5.6, CTD-2062F14.2, RP11-597G23.1, NDE1P2, KCNJ14, BEST3, CCDC190, ANKRD20A3P, RNF19BPX, BPIFA4P, GNRHR2, PRELID3BP8, ST8SIA5, CLN5, CXADRP2

Transcription factor: DUXA (double homeobox A)
